Organism: Homo sapiens
Source: Enrichr library CellMarker 2024
Set type: marker genes of a cell type
Resource: http://bio-bigdata.hrbmu.edu.cn/CellMarker/

Genes (9):
- UCHL1 (ubiquitin C-terminal hydrolase L1)
- CD9 (CD9 molecule)
- LIN28A (lin-28 RNA binding posttranscriptional regulator A)
- GFRA1 (GDNF family receptor alpha 1)
- NANOG (Nanog homeobox)
- UTF1 (undifferentiated embryonic cell transcription factor 1)
- KIT (KIT proto-oncogene, receptor tyrosine kinase)
- DDX4 (DEAD-box helicase 4)
- EPCAM (epithelial cell adhesion molecule)

Gene set: Spermatogenic Cell Testis Human
